Organism: Homo sapiens
Source: Probes & Drugs

Targets (13):
- ALDH1A1 (aldehyde dehydrogenase 1 family member A1): biochemical pActivity 4.42
- HSD17B10 (hydroxysteroid 17-beta dehydrogenase 10): biochemical pActivity 4.4
- KDM4E (lysine demethylase 4E): biochemical pActivity 4.45
- KLF5 (KLF transcription factor 5): cellular pActivity 6.1
- LMNA (lamin A/C): biochemical pActivity 5.6
- MAPT (microtubule associated protein tau): biochemical pActivity 5.85
- NPSR1 (neuropeptide S receptor 1): biochemical pActivity 5.2
- PHKA2 (phosphorylase kinase regulatory subunit alpha 2): biochemical pActivity 5.2
- PKM (pyruvate kinase M1/2): biochemical pActivity 4.65
- RORC (RAR related orphan receptor C): biochemical pActivity 5.62
- SMN1 (survival of motor neuron 1, telomeric): biochemical pActivity 6.3
- TP53 (tumor protein p53): biochemical pActivity 6.35
- TSHR (thyroid stimulating hormone receptor): biochemical pActivity 4.4

Compound: PD148570
